# Vascular endothelial cells in Pancreas

Organism: Homo sapiens
Source: Enrichr library Descartes Cell Types and Tissue 2021
Set type: marker genes of a cell type
Resource: https://descartes.brotmanbaty.org/bbi/human-gene-expression-during-development/

Genes (67):
- ACSM2B (acyl-CoA synthetase medium chain family member 2B)
- ADAD2 (adenosine deaminase domain containing 2)
- ADM5 (adrenomedullin 5 (putative))
- ALPL (alkaline phosphatase, biomineralization associated)
- APLN (apelin)
- AQP7 (aquaporin 7)
- ARHGEF15 (Rho guanine nucleotide exchange factor 15)
- AVPR2 (arginine vasopressin receptor 2)
- BCL6B (BCL6B transcription repressor)
- BHLHE40-AS1 (BHLHE40 antisense RNA 1)
- BTNL9 (butyrophilin like 9)
- C1QTNF9 (C1q and TNF related 9)
- CC2D2B (coiled-coil and C2 domain containing 2B)
- CCL14 (C-C motif chemokine ligand 14)
- CCL16 (C-C motif chemokine ligand 16)
- CD109 (CD109 molecule)
- CD320 (CD320 molecule)
- CD34 (CD34 molecule)
- CD93 (CD93 molecule)
- CIMAP1D (CIMAP1 family member D)
- CLEC14A (C-type lectin domain containing 14A)
- CLEC3B (C-type lectin domain family 3 member B)
- COL13A1 (collagen type XIII alpha 1 chain)
- COL15A1 (collagen type XV alpha 1 chain)
- CRYBB3 (crystallin beta B3)
- CYYR1 (cysteine and tyrosine rich 1)
- ESAM (endothelial cell adhesion molecule)
- ESM1 (endothelial cell specific molecule 1)
- EXOC3L1 (exocyst complex component 3 like 1)
- EXOC3L2 (exocyst complex component 3 like 2)
- F2RL3 (F2R like thrombin or trypsin receptor 3)
- FAM124B (family with sequence similarity 124 member B)
- FAM167B (family with sequence similarity 167 member B)
- FCN3 (ficolin 3)
- FLT1 (fms related receptor tyrosine kinase 1)
- FOXI2 (forkhead box I2)
- GPIHBP1 (glycosylphosphatidylinositol anchored high density lipoprotein binding protein 1)
- HAPLN1 (hyaluronan and proteoglycan link protein 1)
- HSPG2 (heparan sulfate proteoglycan 2)
- IFI27 (interferon alpha inducible protein 27)
- JAG2 (jagged canonical Notch ligand 2)
- JAM2 (junctional adhesion molecule 2)
- LHX6 (LIM homeobox 6)
- MALL (mal, T cell differentiation protein like)
- MIR126 (microRNA 126)
- MIR4454 (microRNA 4454)
- MMRN2 (multimerin 2)
- NOSTRIN (nitric oxide synthase trafficking)
- NOTCH4 (notch receptor 4)
- OIT3 (oncoprotein induced transcript 3)
- PCDH12 (protocadherin 12)
- PLVAP (plasmalemma vesicle associated protein)
- PRND (prion like protein doppel)
- RP1L1 (RP1 like 1)
- SCN4A (sodium voltage-gated channel alpha subunit 4)
- SEMA6B (semaphorin 6B)
- SLC9C1 (solute carrier family 9 member C1)
- SOX17 (SRY-box transcription factor 17)
- SOX7 (SRY-box transcription factor 7)
- SPAAR (small regulatory polypeptide of amino acid response)
- SSUH2 (ssu-2 homolog)
- TCF15 (transcription factor 15)
- TCIM (transcriptional and immune response regulator)
- TM4SF18 (transmembrane 4 L six family member 18)
- TMEM88 (transmembrane protein 88)
- UPB1 (beta-ureidopropionase 1)
- VSIG2 (V-set and immunoglobulin domain containing 2)
